GLI-SUFU complex
Homo sapiens, Gene Ontology annotations

A protein repressing GLI's transcription factor activity when SMO signaling is inactive. Upon ligand binding to the upstream receptor PTC (Patched) GLI dissociates from SUFU and activates transcription of hedgehog-target genes. In mammals it consists of SUFU and one of the GLI family proteins.

Identifier: GO:1990788
Parent terms: is a protein-containing complex; part of cytosol
Aspect: cellular component
Evidence codes: IPI physical interaction

Genes annotated directly (3):
- GLI1 (GLI family zinc finger 1): part of, IPI PMID:24311597
- GLI3 (GLI family zinc finger 3): part of, IPI PMID:24311597
- SUFU (SUFU negative regulator of hedgehog signaling): part of, IPI PMID:24311597
